TG(14:1(9Z)/18:3(9Z,12Z,15Z)/18:3(6Z,9Z,12Z))
Homo sapiens, Harmonizome dataset HMDB Metabolites of Enzymes

Link: http://www.hmdb.ca/metabolites/HMDB48262
Set type: metabolite
Association: protein-metabolite associations by manual literature curation
Measurement: association by literature curation

Genes (34):
APOA5, LIPE, MGLL, PNLIPRP2, APOC3, MOGAT1, CEL, PLB1, LPL, LIPF, P4HB, APOB, SLC27A1, CPT2, CPT1B, CETP, CD36, APOA4, MOGAT3, PNLIPRP1, LIPC, PNLIP, LIPA, CES1, APOE,
CPT1A, DGAT2, DGAT1, PNPLA3, LIPG, MOGAT2, APOA1, PNPLA4, MTTP
